Organism: Homo sapiens
Source: Enrichr library ARCHS4 TFs Coexp
Set type: genes whose expression correlates most with the named gene across public RNA-seq samples
Resource: http://amp.pharm.mssm.edu/archs4

Genes (299):
BCAR1, MATCAP1, MDGA1, MCAM, SPTBN1, NFIB, BRSK2, SGSM1, HTR1B, PHACTR3, ATP1A3, SETBP1, NRCAM, ABCA3, FAM171A1, ADD1, SRGAP3, FRMD4A, CDH5, AGAP1, NDFIP1, KIAA1549L, ITSN1, CLIP2, CDK5R1,
CORO2B, NDRG4, THRA, HECTD4, WNK2, APC2, KIF1B, DYNC1H1, SEZ6, EFNB2, PTPRB, NMNAT2, SNAP91, CLIP3, TRIM2, MVB12B, SH3RF3, TAGLN3, PDGFB, NLGN2, ACVRL1, CACNA1B, TTYH3, GNG2, DUSP8,
ST8SIA2, DCLK2, PAFAH1B1, COL4A2, SCRN1, SLC35E2B, NSG2, CTIF, SYT1, PTPRS, DNAAF9, ZIC1, PTN, VWF, NRXN2, ATN1, TUBB2B, CTNND1, DBN1, ZNF704, CLSTN1, MAP4K4, CELF3, DISP3, SCN3A,
MMRN2, RP3-403A15.5, RTL5, YWHAG, NUDT3, SLC22A23, NES, TNIK, AFDN, TANC2, GRIK3, ZBTB18, DNAJC6, PCDHGB6, GRIA1, PCDH10, MAGI1, SDK1, KCNQ2, SCN3B, POU3F3, DCTN1, MEGF8, C14orf132, PCDHGB7,
MCF2L, JPH4, PRR36, CRACD, APP, CADM4, TMEFF1, CLSTN3, ADGRB2, TMEM178B, EIF4A1P11, SEPTIN5, GLCE, EPB41L3, TENM4, DAB2IP, RUSC2, CTNND2, TIE1, DPYSL5, DDR1, PIP4K2B, SCARB2, CHL1, NYNRIN,
BASP1, CAMSAP2, CHST1, BRSK1, CELSR3, PTPRM, NETO2, KIAA1549, SORT1, STXBP1, DCHS1, MARCKSL1, XPR1, KIF3C, DOCK9, KIF5A, GNB1, CEP170, AUTS2, ABI2, KLC1, CTNNA2, KCNQ3, KALRN, ZMIZ1,
CNTFR, AKT3, SPTAN1, APBA2, ELAVL3, FAT4, DCLK1, UNC13A, HECW2, ANKRD50, APBB1, NEO1, PRRC2B, ARHGAP33, RTN4, ARVCF, EPHA5, NOL4L, CRMP1, NAV2, ECE1, KIF1A, PFN2, MAP2, LRRC7,
PCLO, LZTS1, DLG5, GOLGA7B, MAST2, NCAM1, MAP4, RP5-1147A1.1, USP22, ACAP3, TTC3, APC, ZNF532, DOCK4, CHD3, DPYSL2, SCN8A, DPYSL4, GTF2IP4, SPIRE1, SHC3, CHRNB2, PLEKHG5, GNAO1, VANGL2,
MYT1L, NCS1, CRIP2, HHIP, COL1A2, AFAP1, LAMA4, KAZN, EPHB2, TUB, GPRIN1, SYT11, CADM3, PNMA1, APLN, BMPR2, PACS2, FAM168A, ADAMTS7, MPRIP, PLXNA4, PKD1, CDC42BPB, STOX2, POU3F2,
PPFIA2, RBFOX1, MPPED1, KBTBD11, MN1, LMTK3, CLASP1, NTRK3, KIF21B, ARNT2, CACNA2D1, TTBK1, ANK2, MAPK8IP1, FMNL2, PTPRD, HYAL2, SBK1, RUFY3, NREP, MAPT, WDFY3, TUBA1A, MEIS2, TMEM151B,
RGMB, SEPTIN3, DLGAP4, FAM219A, RBFOX2, PCDH1, VASH1, DIRAS1, NFASC, CELSR2, ROBO4, CUX2, NYAP1, ADAMTS10, TMOD2, PDZD4, CLEC14A, SLITRK1, B4GALNT4, B3GAT1, PEG10, ENC1, LRRC55, ATP9A, ADCY1,
BSN, PAK5, FAM131B, GDI1, NCAN, CDH4, TRIM67, DPYSL3, TUBB3, IGSF3, HIP1R, ROBO1, JAG1, DYNC1LI2, ADGRL3, HSPG2, DLG4, PLEKHA6, SIPA1L2, KIDINS220, APLP1, ARHGAP35, MTCL2, AC255361.1

Set: PLXNA2 human tf ARCHS4 coexpression
